Organism: Mus musculus
Source: Alliance of Genome Resources disease annotations
Evidence codes: IEA electronic annotation; TAS traceable author statement

Associated genes (1):
- Acox1 (acyl-Coenzyme A oxidase 1, palmitoyl): implicated, TAS (Acox1<tm1Jkr>) PMID:8798738 | implicated via orthology, IEA based on ACOX1 (Hsa)

Disease: peroxisomal acyl-CoA oxidase deficiency
A peroxisomal disease that is characterized by hypotonia and seizures in the neonatal period and neurological regression in early infancy that has material basis in homozygous mutation in the ACOX1 gene on chromosome 17q25.1.
Identifier: DOID:0050797
Synonyms: ACYL-COA OXIDASE DEFICIENCY; peroxisomal acyl-coenzyme A oxidase; pseudoneonatal adrenoleukodystrophy; straight-chain ACYL-COA oxidase deficiency
Parent terms: is a autosomal recessive disease; is a adrenoleukodystrophy; is a lipid metabolism disorder; is a peroxisomal disease
